# regulation of signal transduction

Organism: Schizosaccharomyces pombe
Source: Gene Ontology annotations
Aspect: biological process
Evidence codes: IBA biological aspect of ancestor; IEA electronic annotation

Any process that modulates the frequency, rate or extent of signal transduction.

Genes annotated directly (2):
- glc8 (protein phosphatase regulatory subunit Glc8): involved in, IEA
- tap42 (TAP42-like family protein): involved in, IEA

Genes annotated directly: involved in, IBA (4):
- csc3 (WD repeat-containing protein)
- ekc1 (protein phosphatase regulatory subunit Ekc1)
- jmj4 (histone demethylase Jmj4)
- ncs1 (calcium-binding protein)

Further genes annotated to more specific terms (134):
ade3 ark1 atf1 bhd1 bub3 byr4 cdc16 cdc2 cfh1 cgs1 cgs2 ckk2 clp1 cmk1 cpc2 csc1 csc2 csc4 dis2 dma1 dnt1 ecl1 ecl2 ecl3 etd1
fil1 fin1 fnp1 gad8 gap1 gcn2 gcn3 gea1 gpa1 gtr1 gtr2 hhp1 hhp2 iml1 klp5 klp6 lam1 lam2 lam3 lam4 mak2 mak3 mam2 map2 map3
mcs4 mfm1 mfm2 mfm3 mpr1 mtl2 npr2 npr3 nro1 ofd1 paa1 pab1 par1 par2 pck1 pck2 pcr1 pek1 pib2 plo1 pmk1 pmp1 pom1 ppa2 ppa3
ppb1 ppe1 ppk32 psr1 ptc1 ptc3 ptc4 ptr2 pyp1 pyp2 ras1 rga4 rga5 rga7 rgf1 rgp1 rgs1 rhb1 rho1 rho2 rhp6 ric1 rnc1 ryh1 sck1
sea2 sea3 sea4 sec13 sec71 sec72 sec73 sec74 seh1 shk1 shk2 sid4 sos7 spc7 spo7 SPOM_SPAC18B11.11 SPOM_SPCC297.05 ssp1 ssp2 ste4 ste6 ste7 sxa2 syt22 tdh1
tip41 tpx1 tsc1 tsc2 ubc11 ubr1 vam6 ypa2 ypt71

Identifier: GO:0009966
Parent terms: is a regulation of cell communication; is a regulation of signaling; is a regulation of response to stimulus
Regulates: regulates signal transduction
Child terms with annotated genes: regulation of G protein-coupled receptor signaling pathway (6); positive regulation of signal transduction (50); negative regulation of signal transduction (83); regulation of intracellular signal transduction (131); regulation of glucose mediated signaling pathway (8)
